Organism: Mus musculus
Source: Gene Ontology annotations
Aspect: biological process
Evidence codes: IBA biological aspect of ancestor; IDA direct assay; IMP mutant phenotype; ISO sequence orthology; ISS sequence or structural similarity

Genes annotated directly (6):
- Braf (B-Raf proto-oncogene, serine/threonine kinase): acts upstream of or within, IDA PMID:24733831
- Cntf (ciliary neurotrophic factor): involved in, IBA; ISO
- Flna (filamin, alpha): involved in, IMP PMID:26157139
- Grn (granulin): involved in, IMP PMID:28453791
- Ptn (pleiotrophin): involved in, ISS; ISO
- Scarf1 (scavenger receptor class F, member 1): involved in, IMP PMID:18160648

Genes annotated directly: involved in, ISO (6):
- Bdnf (brain derived neurotrophic factor)
- Ndel1 (nudE neurodevelopment protein 1 like 1)
- Igf1r (insulin-like growth factor I receptor)
- Fkbp1b (FK506 binding protein 1b)
- Stk24 (serine/threonine kinase 24)
- Nrg1 (neuregulin 1)

Further genes annotated to more specific terms (4):
- Lrp1 (low density lipoprotein receptor-related protein 1)
- Ntrk3 (neurotrophic tyrosine kinase, receptor, type 3)
- Pum2 (pumilio RNA-binding family member 2)
- Rtn4 (reticulon 4)

GO term: positive regulation of axon regeneration
Any process that activates, maintains or increases the rate of axon regeneration.
Identifier: GO:0048680
Synonyms: up regulation of axon regeneration; up-regulation of axon regeneration; upregulation of axon regeneration
Parent terms: is a positive regulation of response to external stimulus; is a regulation of axon regeneration; is a positive regulation of neuron projection regeneration; is a positive regulation of response to wounding
Regulates: positively regulates axon regeneration
Child terms with annotated genes: positive regulation of sprouting of injured axon (4)
